Relations of Homo sapiens SIGMAR1 in MSigDB transcription factor motif sets, through Pathway Commons

SIGMAR1 has its expression controlled by ARNT; MAX; MYC; VDR.